Organism: Candida albicans SC5314
Source: Gene Ontology annotations
Aspect: biological process
Evidence codes: IBA biological aspect of ancestor; IEA electronic annotation; IMP mutant phenotype

Genes annotated directly (3):
- NIK1 (Nik1p): involved in, IBA
- FLC2 (flavin adenine dinucleotide transporter): acts upstream of or within, IEA
- PBS2 (mitogen-activated protein kinase kinase): acts upstream of or within, IMP PMID:15817773 | involved in, IBA

Shown not to apply (1):
- SKN7 (kinase-regulated stress-responsive transcription factor): acts upstream of or within, IMP PMID:28752552

Further genes annotated to more specific terms (1):
HOG1

GO term: cellular hyperosmotic response
Any process that results in a change in state or activity of a cell (in terms of movement, secretion, enzyme production, gene expression, etc.) as a result of detection of, or exposure to, a hyperosmotic environment, i.e. an environment with a higher concentration of solutes than the organism or cell.
Identifier: GO:0071474
Synonyms: cellular HOG response; cellular hypertonic response; cellular response to hypertonicity
Parent terms: is a hyperosmotic response; is a cellular response to osmotic stress
Child terms with annotated genes: intracellular accumulation of glycerol (1)
